GO term: rough endoplasmic reticulum
Species: Canis lupus familiaris
Database: Gene Ontology annotations
Description: The rough (or granular) endoplasmic reticulum (ER) has ribosomes adhering to the outer surface; the ribosomes are the site of translation of the mRNA for those proteins which are either to be retained within the cisternae (ER-resident proteins), the proteins of the lysosomes, or the proteins destined for export from the cell. Glycoproteins undergo their initial glycosylation within the cisternae.
Identifier: GO:0005791
Synonyms: RER; rough ER
Parent terms: is a endoplasmic reticulum
Child terms with annotated genes: rough endoplasmic reticulum membrane (19); rough endoplasmic reticulum lumen (1)
Aspect: cellular component
Evidence codes: IBA biological aspect of ancestor; IEA electronic annotation; ISS sequence or structural similarity

Genes annotated directly (7):
- PTGDS (prostaglandin D2 synthase): located in, IEA; ISS
- HCRT (hypocretin neuropeptide precursor): located in, ISS; IEA
- RPL27 (ribosomal protein L27): located in, IEA; ISS
- CKAP4 (cytoskeleton associated protein 4): is active in, IBA | located in, IEA
- MYOC (myocilin): located in, ISS; IEA
- RPL18 (ribosomal protein L18): located in, ISS; IEA
- HGFAC (HGF activator): is active in, IBA | located in, IEA

Genes annotated directly: located in, IEA (29):
A0A8I3MLF5, A0A8I3NNW4, A0A8I3NXS2, A0A8I3PBF2, A0A8I3PES0, A0A8I3Q483, CCDC47, CDKAL1, F12, FKRP, HM13, ITPR1, ITPR2, ITPR3, LOC100856299, LOC100856611, LOC119876038, LRAT, PLOD3, PSEN1, RPN1, RPS21, RPS23, RPS29, SPPL3,
STAU1, SUCO, TMCC1, TMEM97

Further genes annotated to more specific terms (16):
EPM2A, PLOD1, LOC119881676, ALG5, SEC61G, LRPAP1, SRPRA, SEC61A2, MACO1, ARL6IP1, SEC61B, SEC63, PI4KB, SEC61A1, SRPRB, PLOD2
